# autosomal recessive intellectual developmental disorder 68

Organism: Homo sapiens
Source: Alliance of Genome Resources disease annotations
Evidence codes: IAGP association of genotype and phenotype

An autosomal recessive intellectual developmental disorder that has material basis in homozygous mutation in the TRMT1 gene on chromosome 19p13.

Associated genes (1):
- TRMT1 (tRNA methyltransferase 1): implicated, IAGP

Identifier: DOID:0081229
Synonyms: mental retardation, autosomal recessive 68; MRT68; TRMT1-related condition
Parent terms: is a autosomal recessive intellectual developmental disorder
